Organism: Canis lupus familiaris
Source: Gene Ontology annotations
Aspect: molecular function
Evidence codes: IBA biological aspect of ancestor; IEA electronic annotation

Genes annotated directly: enables, IEA; IBA (4):
HRH1 HRH3 HRH4 HRH2

GO term: histamine receptor activity
Combining with histamine to initiate a change in cell activity. Histamine is a physiologically active amine, found in plant and animal tissue and released from mast cells as part of an allergic reaction in humans.
Identifier: GO:0004969
Parent terms: is a G protein-coupled amine receptor activity
